GO term: nuclear glucocorticoid receptor activity
Species: Bos taurus
Database: Gene Ontology annotations
Description: A nuclear receptor activity regulated by glucocorticoid binding and modulating the transcription of specific gene sets transcribed by RNA polymerase II.
Identifier: GO:0004883
Parent terms: is a nuclear steroid receptor activity
Aspect: molecular function
Evidence codes: IEA electronic annotation

Genes annotated directly (1):
- NR3C1 (nuclear receptor subfamily 3 group C member 1): enables, IEA
